Organism: Pseudomonas aeruginosa PAO1
Source: Gene Ontology annotations
Aspect: biological process
Evidence codes: IBA biological aspect of ancestor

Genes annotated directly (1):
- PA5227 (hypothetical protein): involved in, IBA

GO term: septin ring assembly
The aggregation, arrangement and bonding together of septins and associated proteins to form an organized structure resembling a ring at the cell cortex.
Identifier: GO:0000921
Parent terms: is a septin ring organization; is a protein-containing complex assembly; is a membraneless organelle assembly
